Organism: Caenorhabditis elegans
Source: WormEnrichr library RNAi Phenotypes WormBase 2018
Set type: genes associated with a phenotype

Genes (50):
- his-49 (Histone H3)
- cdl-1 (Histone RNA hairpin-binding protein)
- his-65 (Histone H2A)
- gei-17 (E3 SUMO-protein ligase gei-17)
- ran-4 (putative nuclear transport factor 2)
- his-4 (Histone H2B 2)
- his-45 (Histone H3)
- his-22 (Histone H2B 2)
- his-44 (Histone H2B 1)
- his-28 (Histone H4)
- mex-3 (Growth-regulating factor;K Homology domain-containing protein)
- his-16 (Histone H2A)
- his-40 (Histone H3)
- his-46 (Histone H4)
- his-20 (Histone H2B 2)
- his-54 (Histone H2B 2)
- his-25 (Histone H3)
- his-43 (Histone H2A)
- his-50 (Histone H4)
- his-57 (Histone H2A)
- his-60 (Histone H4)
- his-47 (Histone H2A)
- his-29 (Histone H2B 1)
- his-61 (Histone H2A)
- his-56 (Histone H4)
- his-34 (Histone H2B 1)
- his-13 (Histone H3)
- wrm-1 (Armadillo repeat-containing protein wrm-1)
- his-5 (Histone H4)
- his-30 (Histone H2A)
- his-64 (Histone H4)
- spn-4 (RRM domain-containing protein)
- his-26 (Histone H4)
- his-11 (Histone H2B 1)
- his-38 (Histone H4)
- his-18 (Histone H4)
- his-52 (Histone H2B 2)
- pha-4 (Defective pharyngeal development protein 4)
- his-68 (Histone H2A)
- his-33 (Histone H2A)
- lev-11 (Levamisole resistant protein 11;Tropomyosin;Tropomyosin isoforms a/b/d/f;Tropomyosin isoforms c/e)
- tbx-2 (T-box protein 2)
- let-413 (PDZ domain-containing protein;Protein Scribble homolog let-413)
- his-15 (Histone H2B 1)
- his-32 (Histone H3)
- his-12 (Histone H2A)
- his-9 (Histone H3)
- his-42 (Histone H3)
- his-27 (Histone H3)
- his-59 (Histone H3)

Gene list: pharyngeal development variant WBPhenotype:0000707
